Organism: Homo sapiens
Source: Harmonizome dataset GeneSigDB Published Gene Signatures
Set type: PubMedID
Association: gene-PubMedID associations by PubMedID of publication reporting gene signature
Measurement: association by data aggregation

Genes (14):
BAG3, CHORDC1, DNAJA1, HMOX1, HSPA1A, HSPA1B, MT1F, MT1G, MT1H, MT1M, MT1X, MT2A, SERPINH1, SLC30A1

Gene list: 18593933-Table1a
Study: PMID:18593933
Link: http://genesigdb.org/genesigdb/signaturedetail.jsp?signatureId=18593933-Table1a
